clusters
Homo sapiens, Harmonizome dataset GeneRIF Biological Term Annotations

Set type: biological term
Association: gene-biological term associations from literature-supported statements describing functions of genes
Measurement: association by literature curation

Genes (206):
ABCB1 HSF1 H2AX FXN RAB34 ENG ACHE AGTR1 TP53 LMAN1 PDZD2 NUMA1 SERBP1 CISD1 MECP2 SELP AGTR2 MIR363 MUSK TOP2A LCK CD36 APP BCL11A ICAM1
MIR1-1 CCL19 FGF2 CYP2E1 MIR16-1 TNKS2 APOE CSNK2A2 MIR206 CMTM4 MXI1 PTPRC LAMA1 PRNP APOBEC3G MIR519A1 CYP19A1 MIR99A ITGAL MIR133A1 ORAI1 CD209 PCDH19 GCM1 SRF
CMTM7 SYP MIR133B BCL2 RPL7 IPO5 VAPB MIR125B1 EGF HLA-DQB1 SQSTM1 COL18A1 IL4R GLRX5 TNPO1 PTEN ACTA1 CTSK MIR15A MYC GSK3B EFNA5 SELE PLTP CHRM1
LGR5 FGF1 TRPC1 MEF2A CD82 KDM6A CTNNB1 VEGFA CDH1 CMTM1 BOLA3 BRCA1 THRB NOTCH1 BACH2 MEN1 PRKCQ ERBB2 IAPP XYLT2 MAVS MIR17HG MIR27A NOS1 ISL1
SLC3A2 HTR2A ISCU PARP1 APC CLCN2 CCL5 PRKDC MIRLET7C HLA-DRB1 MAPT KIF23 HABP4 POLG MT1H KRT1 LGALS1 FMOD HPRT1 IL15RA IGH KRT8 SELPLG MIR200B SIRPA
AGRN ADORA2A MIR24-1 MIR517A TGM2 MIR200A CTTN HNRNPA2B1 MIR223 PLCG1 KCNMA1 BSG DISC1 F9 SLC16A2 OMD GAPDH CAPN1 PTX4 MIR512-1 CD80 KRAS CD40LG MMP2 APOBEC3A
ITGB1 MS4A1 LDLR CAV1 RNASE1 XPC VTN MMP9 CD28 CMTM3 WNT5A FN1 STING1 AICDA EPHA4 EGFR GPHN CMTM2 MIR106A CMTM6 IL4 SURF4 LRP4 ANPEP LY96
FLT1 SORL1 CMTM5 BAIAP2L1 FLNB MIR302A PTPN6 MIR200C ITGB2 APEX1 INS UTP20 NDUFS8 NPHS1 MIR371A IL2RA STIM1 SLC6A4 RTN1 NUBPL MMP14 PRF1 CREB1 CISD2 ITGA7
CCL20 CMTM8 DFFB IFI16 PLAT LYRM4
